Melanoma M14 BTO:0002805 M14 NCI60
Homo sapiens, Enrichr library ProteomicsDB 2020

Set type: proteins with high abundance in a cell line or tissue by mass spectrometry
Resource: https://www.proteomicsdb.org/

Genes (237):
TRIM44, LARP6, GSTO1, TBL1XR1, METTL2A, USP33, LZTS1, USP54, POLI, GATAD1, G3BP1, SYNM, MCC, RBMS1, VAT1, ZFAND5, WDFY1, ULK3, TNC, ADAT1, STXBP1, TNRC18, TIMP3, NQO1, WDR81,
TCEAL1, TBX3, RBM3, TP53BP2, ZHX3, SPIRE1, DCLK1, KCTD15, FBXO11, TRERF1, GPNMB, FKBP1A, TUBGCP5, UACA, NFIC, TBC1D7, TTL, MAFF, SKA1, FEZ2, UBE2T, PCGF5, KIF3C, EVI5, CBR3,
SHMT1, IVNS1ABP, GTF2IRD1, NES, SIK2, STARD13, CSPG4, RPL18, SFRP1, MANSC1, STAM, INPP5F, MAP3K1, CENPF, EIF5A2, CASZ1, ARHGAP31, EIF5A, CPEB4, TRIM11, SREBF2, RPP25, GSTM4, CBR1, USP22,
CCDC82, FEM1B, CRTC3, ATOX1, ADAMTS1, JADE3, FAM168A, MMADHC, GDAP2, E2F3, FAAP100, LRP8, HDAC4, ARHGAP39, GNPDA1, NCAPH2, SIX5, S100A1, BOLA2B, MLPH, SQSTM1, SNX14, R3HCC1L, CRIPT, UBE2G1,
EIF4A1, TWF2, PHLDA1, MED31, AMOTL1, DCUN1D5, DCPS, ANKRD40, ACOT7, GYG2, S100B, CENPU, ZNF24, RAI1, MAPDA, ANKS1A, DNAJC13, EPS8, CNN3, KBTBD4, BRMS1, PTMA, CASP2, ATP7A, STXBP6,
ANXA5, QPCT, ZFYVE16, BCL9, NFIX, EPC1, MTCL2, PUS7, RCN3, BCOR, DSTYK, METAP2, GOLGA4, CYTH3, PRKAR1A, WDR47, BARD1, STK25, CNRIP1, CLSPN, IFT81, NFKBIB, SASH1, ATP6V1F, SPICE1,
UBE2B, HTRA1, MYO10, PRKD1, YWHAE, ARHGEF40, REST, HPS5, TPRG1L, KDM1B, RNF14, ZNF503, HJURP, OSBPL1A, FRMD4A, MPLKIP, PIBF1, FMNL3, ANAPC13, TNRC6C, PIR, DYNC2I2, CD109, MTPN, MICAL3,
CASP1, UAP1L1, ARF4, SNX4, APBB1, WIPI1, MAGED1, RPS4X, MED15, FAM50A, AP3S2, RTTN, RPS6KA5, ECM1, DOCK4, RALGPS2, ASB9, PLXNA2, KANK1, QDPR, USP40, TPCN1, AKT3, NTAN1, BAG3,
ANKRD54, PLCG1, UPP1, RAD51, FIG4, PHF23, TANC1, PTAR1, METTL9, KBTBD2, C5orf22, TFAP2C, SDCBP, MAP3K6, LMTK2, ANKFY1, CIT, CTSB, MYO5A, CEP41, NDEL1, ENOSF1, FLCN, SPA17, ZBTB2,
FCER1G, ARMC9, TTC21B, GDF15, CALU, CSPP1, TDRD7, NHEJ1, DOCK7, SPG21, IFT20, PGM5
